Organism: Homo sapiens
Source: Probes & Drugs

Targets (10):
- CDK1 (cyclin dependent kinase 1): cellular pActivity 5.8
- GSK3B (glycogen synthase kinase 3 beta): biochemical pActivity 5.41
- KCNH2 (potassium voltage-gated channel subfamily H member 2): biochemical pActivity 7.47
- PDGFRA (platelet derived growth factor receptor alpha): cellular pActivity 5.23
- PDGFRB (platelet derived growth factor receptor beta): cellular pActivity 5.23
- PRKCA (protein kinase C alpha): biochemical pActivity 7.96
- PRKCB (protein kinase C beta): biochemical pActivity 8.28; cellular pActivity 7.7
- PRKCD (protein kinase C delta): biochemical pActivity 7.51
- PRKCG (protein kinase C gamma): biochemical pActivity 7.33
- PRKCZ (protein kinase C zeta): biochemical pActivity 5.24

Compound: PD129000
